Organism: Homo sapiens
Source: Harmonizome dataset JASPAR Predicted Human Transcription Factor Targets 2025
Set type: transcription factor
Association: target gene-transcription factor associations predicted using known transcription factor binding site motifs
Measurement: association by computational motif search

Genes (1622):
H4C15, H3C7, TMEM225B, H2BC4, VAPB, ZIM3, BPNT1, CLEC1B, PCDHA2, ADH7, ACVR1B, DUT, PTP4A1, SPATA17, ZBTB10, NPVF, VTA1, RGS1, TRIM64, AMY2B, OR5D14, KRTAP2-2, NMUR2, DSPP, CP,
LPAR4, SH3RF2, GRXCR2, PDE8B, CRYAB, OPN1MW3, VPS53, NAGK, COPS2, SH3BGRL, ACSL5, NUDT13, CDC73, FDCSP, IFNA16, MSTN, WASF2, H2AC11, LINC02762, PCDHGA5, TSHB, SSR3, CDH19, BTN3A3, KRTAP2-3,
MAGEA9, ST6GALNAC3, MS4A12, CASD1, MAGED1, PLRG1, UFL1, PCDHA8, OR4A15, CNGB3, A1CF, ZC2HC1B, TRIM23, TRIM51G, KRTAP19-1, TLR1, FMC1-LUC7L2, PTRH2, CLDN10, CD99, RASL12, FOLR3, GULP1, GLYATL3, KRTAP5-7,
KIAA0408, HVCN1, GALP, F9, ATAD2, NCKAP5, KLF17, BUB1B-PAK6, TCEAL6, ZNF233, IFNA21, SELE, TAFA2, CYP4A22, OR5M1, TOR1AIP1, HEATR9, ASB4, KCNRG, LRRK2, TMEM258, FEN1, PMEL, FABP9, RPP30,
ABI3BP, GPR65, PNISR, UGT3A1, CCR5AS, DNAJB11, DTHD1, BCHE, CWC27, POU5F1B, PNKD, ANTXR2, CTNNB1, GALNT5, EPCIP, EYS, GNAT3, SPNS1, OR6C75, DEFA4, TAAR6, RFESD, IFNA10, MRAS, ARMCX5-GPRASP2,
OR2G6, KLRC4, AGXT, LRP12, TDRD3, CEP15, GSTA2, VRK1, GSTO1, SLCO1B1, EIPR1, EVI2A, HTR3E, MBTPS2, AMY1C, SYTL5, CSN1S1, FMO4, AASDHPPT, GARIN6, OR8K5, RAB9A, OR5K4, PFKM, FABP4,
COMMD3-BMI1, OR4A47, TRIM59, VEPH1, CHAC2, GDI2, STEAP2, SEL1L, OR5A2, CRYGS, METAP2, WWTR1, PTPRC, FGFBP2, CFH, PTGER2, NMBR, GOLGA1, DEFB132, PBLD, CD3E, SOCS2, LACTB2, DMTF1, HRNR,
NARS2, ZMYND11, FAAH2, CFAP47, ZNF705A, SLC22A9, RCAN3, RNF19A, KANK1, RESF1, FGG, FAM204A, RTP1, ATP5PB, SLC39A13-AS1, IRGM, TTC21B, CPNE1, SPRY3, CXCL5, IL3RA, INTS2, ZSWIM4, CCDC190, EXOSC2,
YIPF4, ARRDC2, INMT, SULT1C4, NCAPG, ANKRD12, ZNF397, OR10A7, TMEM207, MPG, H3-5, OR4K13, SH3BGRL2, KLHL4, OR2L13, CSNK2A2IP, IFNA7, PHF8, KRTAP19-4, CT83, ZNF532, HOXC12, SCN3A, IFNG, PEX5,
SLC71A1, DECR1, GPRC6A, TGFB2, DEF8, CDKAL1, SUCO, AGFG1, VN1R1, KRT1, OR4P4, STX7, UGT2B7, JARID2, KLHL41, HEPACAM2, CUBN, DDX5, SIN3B, DRC8, CCDC43, GLMN, CATSPERB, OR2A7, EFCAB13,
HMGCR, MYRIP, NIPSNAP3A, USP18, CEP63, CENPVL1, TMEM41B, RGS18, SLC17A4, OR2D3, MBTPS1, CDC14A, POLR3G, ZNF3, DNAAF1, MMP8, MMP26, FYCO1, OR4F29, OR4F21, OR4F16, OR10J5, TGDS, ABHD12B, BMPER,
OR4B1, ASAH2, OCLN, CCT2, YIPF6, OCRL, CD36, FBN2, EPHB1, EPG5, STOML3, AGO3, RIPOR2, PYDC5, MAP1B, HSFX3, BAAT, TSPAN7, RAD52, GPR45, CDKN1B, KIT, NT5C1B-RDH14, NOX3, OR5T2,
SPDYA, ATAT1, EHHADH, ANKRD55, WASH8P, MAGEA8, FAM25G, NHLH2, RADX, JAM3, WAS, ABCA9, AGTR2, DMRTA1, MYT1L, PAX5, ASDURF, PITRM1, TMPRSS11D, SLC11A1, H4C7, GBA3, POLR3E, SLC25A46, FMN1,
SLC16A4, KCNJ8, FAM186A, TLR7, GCG, PSKH2, OR1R1, GUCY2F, UGT2A1, MAGED2, UGT2B28, GALNT3, KCTD18, TSPAN6, OR8U1, NOX4, OR5T3, TTC36, MRPL30, SLITRK5, KCTD3, TAX1BP1, ZNG1E, NRP2, KDM2B,
THYN1, ACAD8, OR5V1, CPAMD8, PCDHGB7, EPC1, NAE1, ZNF136, COL28A1, IFNA1, MACIR, TTLL3, ST18, KANSL1, PDHA2, SEMG2, TFAP2D, WDR36, OR8H3, DCLRE1B, MROH9, SLITRK6, CYP7A1, CAPNS1, BRIP1,
AKR1C1, RAPGEF4, MARVELD2, STARD5, ZNF674, GAPT, MRPL37, TM9SF4, CYLC1, UBAP1L, SRD5A3, TENT2, AKR1C4, TOP2A, OR2A5, OR2F2, CMTM3, FSHB, ZBTB38, MMP12, SPINK13, SNURF, CA9, BRPF3, TYRP1,
TVP23C-CDRT4, YPEL1, REXO2, RNASE3, GJA9, CTSV, PMPCB, VSNL1, IL26, FBXL22, NUTM2G, OR5H2, SPDYE18, FASTKD3, PCDHA6, FAM114A2, MFAP3, RAB29, EIF1AY, CPE, SPATA46, OR10AG1, RAB26, JPT1, SPTLC3,
RUBCN, HLA-B, CSNK2B, HSF2, ABCB1, XIAP, FHIP2B, DDX59-AS1, NPIPB11, SPICP3, OR1J4, ACOD1, FBXL15, WASHC3, MRNIP, LUM, PIK3C2G, ZSCAN16, GNAO1, CR2, CALM1, ASNS, PPP1R3A, DTNA, OR7E24,
TRIP4, PCLAF, KRT222, TIPARP, GPR63, OR5K2, XPOT, OPRM1, CDC7, ANKUB1, TRIM22, KDM5D, SOS1, PDCD6IP, ADA2, FAM234B, TBC1D3I, RASGRP1, SMIM9, ZNF334, OR5B3, LARP7, KRTAP13-1, HLA-DQB2, IFNW1,
CRADD, TCP11, ZBED6, MYCT1, ZC3H11A, EED, MGST1, HADH, CCDC149, IL2RA, CD200R1, LAIR2, NREP, KRTAP20-2, IFNA17, BPY2C, KIR3DL1, DCAF8L2, TDRD15, RGS21, SLAMF7, CD84, LDLR, ARHGAP15, CCL23,
ZNF577, IFIT1B, TCEAL2, DBF4, PRPS1L1, UBE2U, ZNF883, OR4C13, FPGT-TNNI3K, ARRDC4, ABCB11, NRAS, OR2L5, GFI1B, OR4F17, BCAS2, TAF11L11, PIK3CA, TOX4, SLC19A1, SUMO4, CSF2RA, RRP12, PGAM4, DGKB,
TOGARAM2, DNAJB6, PDE4D, SPACA3, ZNF283, DDC, DEFB125, SDR42E2, SCYGR3, TLR6, GOLGA8S, GOLGA8F, SPDL1, ZNF268, MEP1B, LIPF, USP20, NMRAL1, ROBO2, OR9A2, ALG10B, FKBP1C, ATP7A, PGK1, ASIC2,
SPEF1, ANXA10, RBAK-RBAKDN, HDAC8, ADD3, SYNPO2, SUPT20HL1, ACOT2, JPH2, CEACAM21, MMP10, OR5AR1, PMF1-BGLAP, PRKG1, DYTN, SCGB1A1, OR51I1, POLR2K, PYHIN1, LTV1, KRTAP5-11, LCA5L, HEXB, TBC1D17, GLB1L3,
IFI16, PPP4R4, ARHGEF10, TMEM98, CLDN18, ABCA8, MAML3, GHRL, SUZ12, SREK1IP1, OR10H4, GC, DAPK1, IL16, KLK14, ATXN1L, MBL2, NXPE1, KIF14, ARID5B, CDK1, IMPG1, FDFT1, NDRG1, PRKAR2B,
UNC119B, DDX3X, AP1AR, LSAMP, ADAM28, ANXA1, SPACA1, ICOS, CXXC4, ZSCAN5A, GKN2, RPL27, MC3R, TET2, WFDC11, TCHHL1, EHBP1, ADARB1, NT5M, LRRTM4, CHTOP, CLVS1, BPIFB4, MED23, ABCA6,
ENPP3, TOPBP1, CPA2, UBL7, OR1L8, PCDHB9, GPM6A, SELENOV, SERPINE3, ASF1A, MYPN, SMIM31, TMPRSS15, THBS1, ADRA1A, OR8A1, ICE1, SLC38A3, THEM5, DLC1, NUP133, UBE3C, TRIM39, IGSF8, SPX,
PCDHA5, BPIFB1, ASCL5, PHC3, PERP, WWOX, MS4A2, APELA, OR4D11, PRRT1, SPANXN4, SLC30A10, FTSJ1, KLRK1, ENTHD1, FETUB, TKFC, HERC2, PRKG2, STEAP1, STK24, B4GALT3, INSIG1, CXCL8, HEATR1,
ACMSD, MBIP, KRTAP9-2, MOV10, KBTBD13, SMIM17, P2RY10, CUTC, TRNP1, ZPBP, S100A9, DUSP11, NOTCH2, AMPD2, TIMM9, KIAA0586, FIRRM, KMT2E, ZNF410, FNDC9, ZFHX4, SLCO1A2, KIFBP, MRPL49, CFC1B,
FAU, OR10J1, OBI1, LGMN, PRIMPOL, NUMB, TTF2, MRGPRX2, RGL4, ARHGAP28, ZNF451, COLEC12, KRTAP11-1, NUP35, AMY1B, RAB14, KRTAP9-6, VIM, KISS1, CCDC50, SPRR1B, GIMAP6, SMARCA2, USP45, NLGN4Y,
TCEANC, FAM47C, CLEC2A, MRPL32, PTCH1, CMBL, IFIT2, BASP1, MPV17, ANKRD44, STEEP1, PCNA, SLC22A1, SCN9A, CRLS1, SERPINA9, QRSL1, RTN4IP1, OR2W1, ARHGAP12, MAGOHB, GNPDA1, H2BC15, NLGN4X, CAPZA2,
ANGPTL1, TNPO1, FAM47E-STBD1, CMC4, EXO1, RNF185, IL17F, CASQ2, ACVR2A, MPP4, SLC16A11, AMTN, PSMA2, ZNF165, FOXG1, DHRS7, STPG2, KCND3, DUT-AS1, SRPX2, TAS2R16, TMEM144, DNASE2B, MAN2A2, CACNA1D,
GCNT2, CASP9, NDUFS7, VCX3B, GNRH2, SUSD6, FRMD6, HLA-DRB5, TTC23L, FNDC3B, EVI5, FYB2, NOP14, GRK4, OR10G7, TCEAL4, OR5D18, OR2M3, ZNF217, SMIM8, OR4N4, FBXW10, OSGEP, OPN3, KIF5A,
OR4N4C, FGB, OR3A2, SLCO1C1, KRTAP9-8, OGFOD2, CBL, RNF43, TINAG, TUBGCP5, UTP4, SLC61A1, OR8J1, CENPN, DNPEP, ERGIC2, RSRC1, KRTAP20-3, MYL1, CABCOCO1, MYLK4, ZFX, ARHGEF26, PPP3CA, SAMD3,
TYRO3, CYP4Z1, GATB, BHMT2, FAM3B, TMEM200A, RB1CC1, OTOL1, PLXNA4, OR1L6, RCOR3, ATP13A1, ATP13A5, OR10X1, PHOX2B, EXT1, TCTN2, EXOC1, IKZF3, RAB9B, CD2, OR5H1, TIFA, SPMIP2, SLC17A8,
PCDHA10, MRLN, TAS2R40, TRIB3, TAS2R8, DIRAS3, CRISP3, ENAM, MYH8, EIF4EBP3, NRM, KIF6, OR51M1, PCDHA11, OR11H7, ABCA10, OR5W2, ANO5, TMEM209, PHC1, ZNF670, CCDC198, DUS4L, STK31, OR4C6,
DORIP1, NIPAL3, TAGLN3, OR2AJ1, DDX49, IFT88, MAGED4, CD300LG, IHO1, PATL2, B2M, NUSAP1, IZUMO1, TOR3A, TMEM135, NIM1K, ERC1, CTSC, CLCA2, SGPP2, GHR, USP30, SCYGR2, RHBDD1, GPHB5,
SNCAIP, LRRC28, GNE, WDR75, SCLT1, OR4E2, FCGR1A, LCE1C, PLEKHG7, TMEM236, MYH15, POLR3F, STYK1, NOX5, ZNF852, OR5H6, CALHM4, CARD8, AGPAT5, SP140, IL17D, ANKRD49, MRE11, SPINK7, SPANXN1,
FEM1C, RNASE2, IL17RD, CROCC, TFEC, TMEM165, DRC7, AGPS, PTHLH, PPIAL4A, PPIAL4C, KLRC4-KLRK1, RTP5, OR2T7, DIPK1B, TRIM16, IGSF23, SMR3B, GLRX5, SCN8A, THEMIS, FCRL5, CSRP3, NPIPB7, NTS,
NECTIN3, OR2H2, SETD9, LSM6, MUC15, UGT2B11, ZNF550, PRR23D2, TPD52L1, HELQ, HMHB1, MRPS18C, MNS1, AMBRA1, KCNS3, PRXL2A, DNAJC25, EIF3C, DNAJC25-GNG10, PPIAP39, TMEM141, OR7A5, PPRC1, OR7C1, MRPL47,
NDUFB5, NCK2, GRAMD2B, CCNI2, CD83, EIF2S3B, MAP3K4, SIPA1L2, AOAH, GSTA1, OR2L3, TTBK1, OR5AK2, NRROS, PIGX, NXPE4, PLN, MTNR1B, OR2M2, IMMP2L, ZNF546, PDE7B, SLC9B2, POTEB, PHF20L1,
HGS, PPP1R9A, DPH5, CC2D2B, SEPTIN7, PCSK2, ZBBX, HLA-DOA, TYW5, IFNA13, MAIP1, SNX12, LUC7L2, SEMA6D, PREX2, GSTM5, TOMM20L, LOC105378220, BMP2, SLC45A2, GFRAL, MSANTD3, OTX2, SLC18B1, LYPLAL1,
CYYR1, OLR1, AARD, B3GALT2, KRT20, STRIT1, SERPINB10, PPDPFL, SUMF1, GLYAT, TMPRSS11A, ZNF513, CHRNA1, CHIA, ADAM20, MACC1, HMGN3, VPS41, YPEL5, BSPRY, OR1A1, TRIML1, KLRF1, MARK1, PNLIPRP2,
KRTAP3-3, MCF2, HINFP, OTOGL, IPMK, RASSF3, RBM7, ITGA1, PELO, TLCD5, CDH11, PRKD1, OR5H14, CHMP2B, ASCL3, ALDH8A1, LCOR, MRPS30, MAN1C1, OR14J1, KCNJ13, TRIM77, SMIM10, FAM114A1, ARHGAP11A,
CFAP300, TRIM26, ATP6V0B, LIPI, SLC38A6, CEP350, TRMT5, PABPC5, MMAA, ZNF331, PKIA, CLEC4E, NSUN3, GXYLT1, ZGRF1, ZBTB20, PCDHGA3, TMEM50A, RSRP1, ZNF683, KRT39, INPP4A, LLPH, SCUBE2, ABCE1,
SLC9C1, OR6C70, ZNF892, LEAP2, SPEM1, KLRD1, NPIPB8, CDY1, CDY2A, ITFG1, CHST4, RCBTB1, FCRLB, HTN3, CTR9, GPATCH2, DUS2, SOCS5, RAP1B, TLR10, SCG2, KRTAP9-4, ZSWIM8, SMARCC1, TSC22D2,
TMEM260, CDC37L1, PELI3, ADAM18, PSMD7, ATF3, CEP55, RBM47, TGM3, RNF150, SLC18A1, GPR15, GIMAP2, OR11H1, OR11H12, AGAP9, WBP2, MS4A13, TLR8, OR2L8, MRPL10, LRRC46, TREML2, SLFNL1, ZNF483,
CRTAP, RHOJ, NCBP1, WTAP, RPS6KC1, PDPK1, TSTD2, EYA1, ANO6, CCDC186, HLF, NDUFAB1, TMEM182, SLC10A4, CCDC14, SMIM30, SLC67A2, ABLIM3, PRNP, MT1B, ADH6, PRSS35, ZNF548, RIPK2, F2RL2,
OR4N2, OR6C2, NUP107, STK35, TNFSF15, LACC1, TLL1, SCN2A, CAV1, PI4KB, C1QBP, CDH18, ERICH2, COPG1, PDS5B, CILK1, SNX8, CABS1, AOX1, SLC35A1, PYROXD1, NBPF12, HMGCS2, CHST7, GLRB,
PRICKLE1, BDP1, CDK8, BDH1, CCDC54, GPHN, OR4Q2, KDM4F, HERPUD2, NPIPB12, VPS13A, GSTA3, MUC19, PCDHB4, SYCP2L, JADE2, CBLN2, SFTPA2, KRTAP20-4, FGFBP1, SERPINI2, KRTAP4-6, LELP1, ZNF879, HSD17B6,
PSMA7, WHAMM, BET1, RSPH14, RAB36, TRO, KLF8, PLEKHA8, RBM46, COMMD3, TMT1A, GJB1, OR8B12, PATE2, ERCC8, NDUFAF2, NUP205, IFNA6, SPANXA2, CRISP1, HIGD2A, CLEC4M, KCTD11, POLR1B, MED20,
PCDHB16, IL10RB, PNRC1, FKBP7, SC5D, BDNF, TBC1D22A, FXR1, OMA1, DNAAF3, TNFAIP2, SLC5A2, ABHD2, UBN2, MELK, SPANXB1, RXFP2, FBXO48, SAP30, DCSTAMP, CAMSAP3, CCDC82, JRKL, MIGA1, DYNC1I2,
PPIB, LMO3, SLC13A1, C8A, TRAM1L1, ZNF484, GAGE12B, WASHC4, KCNS2, KRT85, LIX1, TAF13, TMEM167A, PI3, OR4K14, TRMO, TMPRSS11F, GOLGA7B, TAS1R1, NPIPB3, NPIPB4, ABHD5, TMEM14C, CDKN2C, TRIM24,
LYPD5, SMOX, ADRA1B, ETNK1, FAM237B, RAB2B, TMEM128, HPGDS, FBXO45, INPP1, ELMOD2, STX8, CASP1, CFAP52, ABCB4, SGMS2, IFNA4, LHCGR, LYAR, BRDT, XKR9, SMC3, MAP3K19, KLHL8, CCDC175,
MNDA, ACSM3, SLC1A7, ELAC1, ASB9, MAB21L1, CNTF, DIPK2A, MDH1B, FASTKD2, PATE4, USO1, ARL6IP5, EIF4A2, IRF1, HIKESHI, SPMIP7, KIR2DS2, KIR2DS4, FBXO28, NAPEPLD, RDM1, PFN2, TRIM6-TRIM34, GOLGA6D,
GOLGA6B, TPCN2, IGFL2, ZNF793, OR1A2, TRIM15, COMMD10, TACR1, LMOD2, KNSTRN, UTP14C, EPX, H2AC6, KLHL29, USP53, DDIAS, RCAN1, DTX1, TRAK2, GLOD5, PNLIPRP3, LYZ, HYLS1, HLA-DMB, CPLX4,
DOK1, COL5A2, PLGLB1, CASR, GINS2, CHMP7, DSCAM, WDR64, ZNF562, OR4C12, OSMR, IRAK1BP1, FAM177B, TBC1D12, ACOX3, FUT8, CCDC181, HLA-DRB1, POLG2, P2RY14, RNASE11, ALS2, LARS1, SOX6, RPS3,
RBL1, LRIT3, ANKRD20A1, RALGAPA1, RPRD2, ZWILCH, POM121, TRUB1, PRKRIP1, SSRP1, TAS2R20, UGT2B15, NSRP1, TRIM51, RNASE8, FBXW8, DLAT, OR2AK2, AASDH, MTR, MAPK6, RBPJ, SRY, RAB34, OR52N4,
CLDN20, KRR1, NMI, LIFR, ATRIP, OR5AL1, OOSP1, CENPF, RPLP1, HIF1A, MLC1, OR52E8, LANCL3, GTPBP8, ST3GAL3, MAGEB5, RNASEH2B, CDC42SE2, RASA2, OR2M4, SLC9A9, APBB3, SLC35A4, NAA50, DEFB113,
ATP6V1A, LDLRAD3, PLK1, OR51I2, SRPRB, SND1, SMIM23, ZNF212, HSDL1, LMOD3, ZCCHC9, SF3B4, GJA1, CA5B, RANBP17, F13B, UQCRC2, ABCG2, PCDHB11, SKA1, GSTM1, DYNLRB2, CDH15, OR2T33, PCDHB3,
BTG4, GPR146, NPEPL1, DLX4, RBM17, GCC2, RGPD1, FLG, LINC02560, GOSR2, DDX18, SEMA6A, PTAR1, SMDT1, RAB6D, TFB1M, RPS20, ZNF19, IFT56, SCG3, FGF12, CRTAM, AZGP1, TTYH1, TCEAL1,
GOLGA8T, GOLGA8Q, GOLGA8N, GOLGA8H, GOLGA8J, RFPL4A, ADRA2B, TBC1D13, TAS2R19, SERPINA2, PPY, OR52B2, TUBB6, RAB18, RARS1, VAMP4, FSBP, WNT16, VIRMA, IGBP1, DCK, PRR9, RWDD2A, CRNN, IDS,
LRFN3, FBXO15, CCNT1, POU1F1, MYOM1, LAS1L, KIR3DL2, TTC33, CUL5, CYP3A43, TMEM70, ELOC, OR6Q1, DUSP19, HAS3, BLNK, CSDE1, MSMO1, UBAP2L, SAV1, OR5P2, GSN, TAS2R3, ENO3, ATXN3L,
ZFP91, LPXN, ZFP42, LUZP2, MPP2, GRB7, SSU72L5, POLR3B, CTNNA2, CNOT10, SUGCT, FSTL5, ELF3, MYOZ1, POPDC2, TNKS2, SLC25A40, SLC2A2, SNTN, AKNA, MID2, PCDHGA12, MUSK, KBTBD11, IL33R,
IL18R1, HTR3C, DCAF11, CLIP4, TMEM117, DNAJC5, AQP9, SBK3, SMPD2, DLX6, DDX54, CERCAM, PSMB3, PCGF2, NAT8, RGSL1, TRIM43, MS4A7, MS4A14, APOOL, PCMTD2, FCER1G, LARS2, ACP3, TCN1,
ZNF621, KLHL6, ATP1A3, OR51F1, MRS2, RNF20, PGAP4, TM2D3, IL36R, TBC1D8, CNOT11, MYO1H, ZNF234, TBCE, CDK6, TMEM52, GALK2, CD5, CEP120, KIF20B, THBS2, ATL1

Set: FOXP1
forkhead box P1. This gene belongs to subfamily P of the forkhead box (FOX) transcription factor family. Forkhead box transcription factors play important roles in the regulation of tissue- and cell type-specific gene transcription during both development and adulthood. Forkhead box P1 protein contains both DNA-binding- and protein-protein binding-domains. This gene may act as a tumor suppressor as it is lost in several tumor types and maps to a chromosomal region (3p14.1) reported to contain a tumor suppressor gene(s). Alternative splicing results in multiple transcript variants encoding different isoforms. [provided by RefSeq, Jul 2008] (NCBI Entrez Gene Database, 27086)
Link: https://ncbi.nlm.nih.gov/gene/27086
